Organism: Homo sapiens
Source: ChEA3 tissue library, liver
Content: genes co-expressed with the factor in samples of this tissue

Co-expressed genes (300):
RP11-557C9.1, CST9, GPR139, NKAIN1, CTD-2008P7.6, BRIX1P1, PGR, PXDNL, RP11-575N15.1, PRLR, RP11-88E18.1, TNRC18P1, SDK2, RP11-16O13.1, TBC1D9, TRPS1, ADCY1, WASF5P, DACH1, RGS22, ERBB4, HCAR1, CTD-2046J7.1, GATA3, ARHGAP35,
ITIH6, ZNF107, HNRNPA1P14, NHLH2, RP11-124L9.2, CHCHD3P1, TESMIN, HIVEP3, THSD4, REPS2, PHF21B, CASZ1, BCAS3, HOXB13, GRAMD4P8, PRR12, EVL, RAD17P1, ZNF415P1, PRR36, RP11-486B10.4, RIMS1, ELAPOR1, ZNF808, TPSG1,
VWA2, BPTF, ZNF138, PRKACB, USP17L19, SRGAP1, RP11-115D7.3, ARSG, ARHGAP32, IRX5, SLC39A6, NCKAP5, SYCP2, ZNF92, ZNF610, CBX1P2, TEAD2, NAALADL2, ABO, BARX2, SERTAD4, INPP4B, LRGUK, KB-1562D12.2, RP11-376N17.4,
NUFIP2, MED13, MRTFB, ARHGEF38, ZNF680P1, PROB1, ZNF83, CELSR2, BCL2, PIK3R3, MTND2P31, OR4C5, FAM222B, PREX1, ADGRV1, RP11-1023L17.2, SHROOM3, CMYA5, SLC25A39P1, ZNF473, MED13L, MYO6, AL050303.11, RP11-1264N5.1, GARIN3P1,
SPDEF, GUCY1B2, MYB, PCDHGB1, AC012513.4, CRACR2A, LDLRAD4, DISP3, SHANK2, GREB1L, ARID2, NFIC, AL121578.5, DPRXP4, PCDH1, KMT2C, PCDHGA9, SYMPK, SARM1, CACNG4, ZNF528, CELSR1, FTH1P2, RP11-589F5.4, SNRNP70,
BICRAL, RP11-269G24.8, AL136097.1, ZNF701, TANC2, APPBP2, AC004813.1, ZNF609, FSIP1, RP11-311D14.1, ALMS1, BICDL2, ZNF736, LLNLR-304A6.2, NHSL3, VAV3, PCDHGA5, GRIN1, POTEI, SPDYE3, C1QBPP2, MPPED2, RP11-497H16.5, GUSBP3, CHD6,
SLC35E2B, FOXA1, ZMYND8, CH17-64J14.4, MARK2, FRYL, WNT7B, SUPT6H, RP11-345P4.6, MAPT, KAT6B, PPM1D, SYAP1, SYTL2, MTND2P26, RP11-124L9.1, RAB30, ZNF766, ANKHD1-EIF4EBP3, DNAI1, SRPK2, RERG, SLC2A3P2, PRSS29P, IL2RA,
ABHD2, DUSP4, ZNF662, BLTP2, CTB-179I1.2, KLF8, TET2, TTC6, KLK5, ARID1A, S100A2, CTPS2, PCDHGB9P, PTGER3, ABCA5, PATJ, ARFGEF3, GAMTP2, INPP5J, ZNF480, PHF12, DDX3P1, PBX1, TCF3, ZBED10P,
RP11-98J23.1, ZNF525, SPEN, USP17L20, RP11-788M5.3, LA16C-431H6.6, ZNF611, PCDHGB8P, OSBPL9P4, MROH4P, ANKRD50, UBE2H, NEBL, LONRF2, LATS1, TMEM212, MACC1, MTND5P29, TTC39A, SIX4, PLAU, ZNF33A, TRPM4, COL27A1, MUC20,
NCOA6, KMT2D, TMEM268, FLT3, USP54, RERE, ZNF836, AC069513.1, EEIG1, LMX1B, GOSR1, ZFHX2, NAIP, MTND1P11, POTEKP, SNRPGP4, ARHGAP8, PHC3, AC073333.1, ZNF217, CFAP44, PLEKHA7, KDM4B, ZNF137P, ST14,
MECP2, MTCL2, SGPL1, IGF1R, TRIM36, GSE1, TACR1, ZNF91, TMPRSS13, CTD-2105E13.6, GRB7, EVPL, ATP2C2, TFAP2A, RP11-436M15.1, EXOC4, ORC4, SLC25A23, PRDM2, SEPHS1P1, SPDYE16, TBC1D8B, ARHGEF34P, HNRNPA3P11, RP11-667F9.1,
TMA16P2, PAX7, ESYT3, NEDD4, TLK2, AC017081.1, AC017081.3, ZNF680, SPATA31G1, CACNA2D2, APBB2, MUC20P1, EP300, SPNS2, SIPA1L3, AL023875.1, SLC4A7, IGFL1, LFNG, FRG1KP, TTC9, MUCL3, RP11-274B21.1, ZNF562, MTND1P32

Transcription factor: ESR1 (estrogen receptor 1)
